Transcription factor: Zfp292 (zinc finger protein 292)
Species: Mus musculus
Database: DoRothEA, low-confidence levels D and E
Confidence scale: A (highest, curated) to E (lowest, predicted from motifs or co-expression)

Confidence E, positive mode of regulation (371):
Rictor, Fnip1, Fbxo11, Ankib1, Zfp280c, Wdpcp, N4bp2, Nfat5, Ccdc93, Ino80d, Zmym2, Smchd1, Tia1, Trp53inp1, Zdhhc21, Dennd4c, Ttbk2, Map3k2, Map3k13, Mtf2, Chd6, Tbl1xr1, Cep135, Zbtb37, Dmtf1l,
Bltp1, AW554918, Senp6, Map3k1, Arid2, Kmt2e, Shprh, Tet2, Usp48, Epm2aip1, Qser1, Ddx17, Lrch3, Usp47, Ctdspl2, Ptpn4, Arid1b, Nktr, Ercc6, Ccdc66, Zkscan8, Nf1, Ttc21b, Appbp2, Nin,
Rnf19a, Zfp160, Usp49, Avl9, Tab3, Kmt2c, Tut4, Egln1, Helz, Ythdc1, Map3k7, Nup58, Zng1, Tmem161b, Cplane1, Ufl1, Ccnt2, Maml1, Zdhhc17, Prpf4b, Ltn1, Nr2c2, Rab3gap2, Polk, Scai,
Uba6, Wdfy3, Orc4, Tmf1, Ints6l, Atf2, Brwd3, Mllt10, Pus7l, Hycc2, Zfp326, Crbn, Ccar1, Ppig, Kdm5b, Phf21a, Stxbp5, Tcerg1, Ccnl1, Rbsn, Lmbrd2, R3hcc1l, Bclaf3, Bclaf1, Akap10,
Epg5, Jmjd1c, Arih1, Arhgap12, Rsrc2, Cept1, Anapc1, Fam13a, Elk4, Acvr2a, Chic1, U2surp, Skic3, G2e3, Supt20, Wdr48, Bdp1, Napb, Cep57, Zfp654, Tmem212, Ccdc14, Mindy2, Naa16, Rufy2,
Tnks, Phip, Vps13b, Ythdc2, Tbc1d32, Kdm5a, Brd8, Sos1, Cacul1, Far1, Stx17, Trim52, Zfp507, Rasa2, Edrf1, Atad5, Scaf11, Usp37, Braf, Cnot6, Usp45, Setd5, Usp34, Parp11, Rev1,
Atxn7, B3gat2, Bard1, Rcor3, Nhlrc3, Ago3, Ddhd1, Ralgapa1, Hagh, Pkn2, Atg2b, Lrig2, Slc25a36, Atad2b, Zc3hav1l, Zfyve26, Mef2a, Tnrc6b, Morc3, Rad50, Mon2, Pias2, Phc3, Baz2a, Rnmt,
Nfxl1, Ubn2, Ift81, Arid4b, Man2a1, Fzd3, Dennd1b, Dmxl1, Ptbp2, Ncoa2, Cnot2, Arid4a, Btaf1, Ppip5k2, Zmym4, Oga, Rlf, Rbm25, Tcaf2, Itsn2, Tasor, Med23, Ptar1, Snhg4, Zfp12,
Nsd3, Chd9, Chd2, Mbtd1, Smg1, Clcn6, Rlim, Adnp, Dmtf1, Alpk1, Senp7, Purb, Foxj3, Ankrd17, Tyw5, Zfp30, Akap9, Zbtb1, Traf6, Thoc2, Rbpj, Rfx3, Rbm41, Rsbn1, Brwd1,
Nsun3, Gstcd, Bod1l, Frs2, Git2, Baz2b, Mtx3, Pcnx4, Ago4, Zfp383, Tubgcp3, Kdm6a, Suds3, Mga, Ogt, Esco1, Rasa1, Caprin2, Ireb2, Fis1, Ppp1r15b, Usp28, Creb1, Xpo4, Zc3h6,
Kmt2a, Sp3, Kif27, Epc1, Cenpc1, Emsy, Pik3c3, Tmem131, Pdk1, Tdg, Hmg20a, Usp33, Trappc11, Rfx7, Dicer1, Mlh3, Gpatch2l, Cfap54, Ss18, Ro60, Zfp644, Dhx40, Zkscan16, Cand1, Lats1,
Apaf1, Zfc3h1, Ccp110, Kdm4c, Gorab, Zfp78, Bptf, BC035947, Rufy3, Atg14, Hnrnph1, Zfp397, Vps13c, Zfp236, Xrn1, Hps3, Phf20l1, Marchf6, Ranbp2, Dop1a, Pnisr, Hace1, Angel2, Cog3, Aff4,
Dnajb14, Ankrd12, Srrm1, Cd47, Rpap2, Samtor, Akap11, Invs, Phf3, Cbfa2t2, Maskbp3, Tent2, Zfp445, Dennd4a, Zdbf2, Dcp2, Uhrf2, Zbtb44, Ric1, Ark2n, Trim33, Gcc2, Zfp207, Ppfia4, Zfp148,
Ubr2, Zzz3, Spice1, Mysm1, Casp2, Zranb2, Fmr1, Pan3, Dtwd1, Zc3h11d, N4bp2l2, Ddx47, Pikfyve, Nemf, Mipol1, Fubp1, Zfp532, Smad5, Fgd6, Ikzf5, Brd8dc, Fsip2, Spopl, Cep44, Alg10,
Pex1, Ankhd1, Asb14, Sf3b1, Smarcad1, Carf, Rnpc3, Tnrc6a, Zfp791, Rbak, Rbm26, Map4k5, Mms22l, Kdm3a, Dyrk2, Rnf111, Npat, Cep295, Ints2, Brd10, Klhl28
